GO term: replisome
Species: Macaca mulatta
Database: Gene Ontology annotations
Description: A multi-component enzymatic machine at the replication fork which mediates DNA replication. Includes DNA primase, one or more DNA polymerases, DNA helicases, and other proteins.
Identifier: GO:0030894
Parent terms: is a protein-DNA complex; part of replication fork
Child terms with annotated genes: nuclear replisome (22)
Aspect: cellular component
Evidence codes: IEA electronic annotation

Genes annotated directly (1):
- DONSON (DNA replication fork stabilization factor DONSON): part of, IEA

Further genes annotated to more specific terms (22):
POLA1 TWNK SMARCAL1 PRPF19 PRIM2 BCAS2 LOC719262 POLD4 POLA2 XPA F7DM39 POLD3 A0A5F7ZUD2 RPA1 RPA2 CDC5L PLRG1 RPA3 POLD2 HELB TONSL PRIM1
